Organism: Homo sapiens
Source: Human Phenotype Ontology gene annotations

Genes with this phenotype in their diseases (4):
- BGN (biglycan): X-linked spondyloepimetaphyseal dysplasia (OMIM:300106)
- TFE3 (transcription factor binding to IGHM enhancer 3): intellectual developmental disorder, X-linked, syndromic, with pigmentary mosaicism and coarse facies (OMIM:301066, 1/2)
- GLB1 (galactosidase beta 1): GM1 gangliosidosis type 1 (ORPHA:79255, occasional)
- WDR19 (WD repeat domain 19): asphyxiating thoracic dystrophy 5 (OMIM:614376, 1/1)

Phenotype: Broad long bone diaphyses
Increased width of the diaphysis of long bones.
Identifier: HP:0006371
Synonyms: Broad shaft of long bone; Wide shaft of long bone
Parent terms: is a Abnormal diaphysis morphology
